Disease: DDOST-congenital disorder of glycosylation
Species: Homo sapiens
Database: GenCC gene-disease validity submissions
Identifier: MONDO:0013789

Genes (1):
- DDOST (dolichyl-diphosphooligosaccharide--protein glycosyltransferase non-catalytic subunit): moderate (autosomal recessive, ClinGen) PMID:1600939 PMID:22305527; limited (autosomal recessive, Labcorp Genetics (formerly Invitae)) PMID:22305527 PMID:34462534; supportive (autosomal recessive, Orphanet) PMID:22305527; definitive (autosomal recessive, G2P) PMID:22305527; 1 more
